Organism: Homo sapiens
Source: Human Phenotype Ontology gene annotations

Genes with this phenotype in their diseases (28):
- ALDH4A1 (aldehyde dehydrogenase 4 family member A1): Hyperprolinemia type 2 (ORPHA:79101, frequent)
- ATP5F1A (ATP synthase F1 subunit alpha): mitochondrial complex V (ATP synthase) deficiency, nuclear type 4A (OMIM:620358, 1/3)
- BOLA3 (bolA family member 3): Multiple mitochondrial dysfunctions syndrome type 2 (ORPHA:401874, occasional); multiple mitochondrial dysfunctions syndrome 2 (OMIM:614299, 1/1)
- COX8A (cytochrome c oxidase subunit 8A): mitochondrial complex IV deficiency, nuclear type 15 (OMIM:619059, 1/1)
- GCSH (glycine cleavage system protein H): multiple mitochondrial dysfunctions syndrome 7 (OMIM:620423, 1/1)
- GLDC (glycine decarboxylase): glycine encephalopathy 1 (OMIM:605899)
- GLRX5 (glutaredoxin 5): spasticity-ataxia-gait anomalies syndrome (OMIM:616859, 8/8)
- GLYCTK (glycerate kinase): D-glyceric aciduria (ORPHA:941, frequent)
- IBA57 (iron-sulfur cluster assembly factor IBA57): multiple mitochondrial dysfunctions syndrome 3 (OMIM:615330, 1/1); Multiple mitochondrial dysfunctions syndrome type 3 (ORPHA:363424, frequent)
- ISCA2 (iron-sulfur cluster assembly 2): Multiple mitochondrial dysfunctions syndrome type 4 (ORPHA:457406, occasional)
- LIPT2 (lipoyl(octanoyl) transferase 2): encephalopathy, neonatal severe, with lactic acidosis and brain abnormalities (OMIM:617668, 2/3)
- MMAA (metabolism of cobalamin associated A): methylmalonic aciduria, cblA type (OMIM:251100)
- MMAB (metabolism of cobalamin associated B): methylmalonic aciduria, cblB type (OMIM:251110)
- MMUT (methylmalonyl-CoA mutase): methylmalonic aciduria due to methylmalonyl-CoA mutase deficiency (OMIM:251000)
- NFS1 (NFS1 cysteine desulfurase): combined oxidative phosphorylation deficiency 52 (OMIM:619386, 3/3)
- NFU1 (NFU1 iron-sulfur cluster scaffold): multiple mitochondrial dysfunctions syndrome 1 (OMIM:605711, 10/12); Multiple mitochondrial dysfunctions syndrome type 1 (ORPHA:401869, frequent)
- PCCA (propionyl-CoA carboxylase subunit alpha): propionic acidemia (OMIM:606054)
- PCCB (propionyl-CoA carboxylase subunit beta): propionic acidemia (OMIM:606054)
- PET117 (PET117 cytochrome c oxidase chaperone): mitochondrial complex IV deficiency, nuclear type 19 (OMIM:619063, 3/4)
- PSAT1 (phosphoserine aminotransferase 1): Phosphoserine aminotransferase deficiency, infantile/juvenile form (ORPHA:284417, very frequent)
- SLC30A10 (solute carrier family 30 member 10): Cirrhosis-dystonia-polycythemia-hypermanganesemia syndrome (ORPHA:309854, occasional)
- SLC36A2 (solute carrier family 36 member 2): Iminoglycinuria (ORPHA:42062)
- SLC6A18 (solute carrier family 6 member 18): Iminoglycinuria (ORPHA:42062)
- SLC6A19 (solute carrier family 6 member 19): Iminoglycinuria (ORPHA:42062)
- SLC6A20 (solute carrier family 6 member 20): Iminoglycinuria (ORPHA:42062)
- SLC6A9 (solute carrier family 6 member 9): idiopathic scoliosis (OMIM:621428)
- SLC7A7 (solute carrier family 7 member 7): Lysinuric protein intolerance (ORPHA:470, frequent)
- SUCLG1 (succinate-CoA ligase GDP/ADP-forming subunit alpha): mitochondrial DNA depletion syndrome 9 (OMIM:245400)

Further genes annotated to more specific terms (2):
AMT, IRF6

Phenotype: Hyperglycinemia
An elevated concentration of glycine in the blood.
Identifier: HP:0002154
Synonyms: Elevated blood glycine levels; Hyperglycinaemia
Parent terms: is a Abnormal circulating glycine concentration
Child terms with annotated genes: Nonketotic hyperglycinemia (4)
